Cell type: blood vessel endothelial cell, palatine tonsil
Species: Homo sapiens
Database: Human Reference Atlas ASCT+B tables
Located in: dorsal lingual artery; ascending palatine artery; tonsillar branch of the facial artery; ascending pharyngeal artery; lesser palatine artery; peritonsillar plexus of veins
Organ: palatine tonsil

Gene markers (1):
PECAM1

Protein markers (3):
- Vimentin
- PECAM1 (platelet and endothelial cell adhesion molecule 1)
- Alpha smooth muscle actin
